Organism: Rattus norvegicus
Source: Gene Ontology annotations
Aspect: cellular component
Evidence codes: IDA direct assay; ISO sequence orthology; ISS sequence or structural similarity

Genes annotated directly (5):
- Trpc2 (transient receptor potential cation channel subfamily C member 2): located in, ISS; ISO
- Adcy3 (adenylate cyclase 3): located in, IDA PMID:7861185
- Omp (olfactory marker protein): located in, IDA PMID:32603211
- Gucy1b2 (guanylate cyclase 1 soluble subunit beta 2): located in, ISS
- Xndc1n (XRCC1 N-terminal domain containing 1, N-terminal like): located in, ISS; ISO

GO term: dendritic knob
The terminal swelling of an apical dendrite of a ciliated olfactory receptor neuron. Each knob gives rise to 5 to 20 long delicate nonmotile cilia, which extend into the mucus covering the sensory epithelium.
Identifier: GO:0098788
Synonyms: apical dendritic knob
Parent terms: is a dendrite terminus
